Organism: Schizosaccharomyces pombe
Source: PomBase single-locus phenotype annotations

Genes whose perturbation gives this phenotype (11):
- atg8 (autophagy-associated protein Atg8): atg8delta (deletion, cell growth assay) PMID:30451685
- fio1 (Fe transporter/Cu oxidase Fio1): fio1delta (deletion, cell growth assay) PMID:35079912
- frp1 (Fe(3+)-chelate reductase Frp1): frp1delta (deletion, cell growth assay) PMID:35079912
- fsv1 (SNARE Stx8): fsv1delta (deletion, cell growth assay) PMID:25378562
- hfl1 (transporter Hfl1): hfl1delta (deletion, cell growth assay) PMID:30451685; hfl1-Y398A (amino_acid_mutation, Overexpression, cell growth assay) PMID:30451685
- hmt2 (sulfide-quinone oxidoreductase): hmt2delta (deletion, cell growth assay) PMID:11679064
- med8 (RNA polymerase II mediator complex subunit Med8): med8-ts (unknown, cell growth assay) PMID:19720063
- sod1 (superoxide dismutase Sod1): sod1delta (deletion, cell growth assay) PMID:39761853
- vsl1 (SNARE protein Vam7): vsl1delta (deletion, cell growth assay) PMID:25378562
- zhf1: zhf1delta (deletion, cell growth assay) PMID:11886869; zhf1delta (deletion, cell growth assay) PMID:12050156; zhf1delta (deletion, cell growth assay) PMID:18637840; 1 more
- zym1 (metallothionein Zym1): zym1+ (wild_type, Overexpression, cell growth assay) PMID:12050156

Phenotype: sensitive to zinc
A phenotype observed in the vegetative growth phase of the life cycle in which cells show increased sensitivity to zinc ions. Cells stop growing (and may die) at a concentration of zinc ions that allows wild type cells to grow.
Identifier: FYPO:0000116
Synonyms: hypersensitive to zinc; sensitive to zinc during vegetative growth; sensitive to zinc ions
Parent terms: is a increased sensitivity to chemical during vegetative growth
